Organism: Homo sapiens
Source: KEA3, PhosphoSitePlus 2021 library
Content: substrates from PhosphoSitePlus

Substrates (1):
PREB

Kinase: LTK (leukocyte receptor tyrosine kinase)
